Organism: Arabidopsis thaliana
Source: Gene Ontology annotations
Aspect: biological process
Evidence codes: IBA biological aspect of ancestor; IDA direct assay; IGI genetic interaction; IMP mutant phenotype; TAS traceable author statement

Genes annotated directly (19):
- AGB1 (GTP binding protein beta 1): acts upstream of or within, IMP PMID:15705948
- CYCH;1 (cyclin H;1): acts upstream of or within, IMP PMID:23656895
- AT5G53540 (P-loop containing nucleoside triphosphate hydrolases superfamily protein): acts upstream of or within, IMP PMID:27583367
- VAR2 (FtsH extracellular protease family): acts upstream of or within, IDA PMID:19767385
- GRXS17 (thioredoxin family protein): acts upstream of or within, IMP PMID:21515673
- PRXCB (peroxidase CB): acts upstream of or within, IMP PMID:16889645; IMP PMID:22319074
- CRK2 (cysteine-rich RLK (RECEPTOR-like protein kinase) 2): acts upstream of or within, IDA PMID:32034035
- VPS34 (vacuolar protein sorting 34): acts upstream of or within, IMP PMID:17521408
- PRXCA (peroxidase CA): acts upstream of or within, IMP PMID:16889645; IMP PMID:22319074
- MT2B (metallothionein 2B): involved in, IBA
- ALDH12A1 (aldehyde dehydrogenase 12A1): acts upstream of or within, IMP PMID:16377568
- GP ALPHA 1 (G protein alpha subunit 1): acts upstream of or within, IMP PMID:15705948
- SRO5 (uncharacterized protein): acts upstream of or within, IMP PMID:16377568
- RBOH F (respiratory burst oxidase protein F): acts upstream of or within, IMP PMID:11756663
- NEET (2 iron, 2 sulfur cluster binding protein): acts upstream of or within, IMP PMID:22562611
- AT1G66330 (senescence-associated family protein): acts upstream of or within, IMP PMID:21940719
- MT2A (metallothionein 2A): involved in, IBA
- ALDH5F1 (aldehyde dehydrogenase 5F1): acts upstream of or within, IMP PMID:15642352
- RBOHD (respiratory burst oxidase homologue D): acts upstream of or within, IMP PMID:11756663; TAS PMID:15705948; IGI with TED4, ABI4 PMID:26704641

Further genes annotated to more specific terms (146):
APX1, AT4G11290, RHS19, AT4G25980, AT4G08780, AT5G19890, AT3G17070, AT2G24195, HAOX1, AT5G40150, GOX3, AT3G20270, AT4G31760, AT1G36622, AT5G58390, AT2G25297, AT5G36270, AT5G15180, AT1G04970, AT3G11630, FSD1, HAOX2, DHAR3, AT4G20362, AT1G05250,
CSD2, AT2G38380, NTRC, AT3G21770, PRXR1, FSD3, AT5G44574, AT2G39040, NTRA, ETR1, NTRB, GOX2, AT1G34510, AT1G49570, AT3G50990, AT2G18140, AT4G36430, APX5, AT1G19550, APX3, XDH1, AT4G16270, AT5G66390, AT4G09895, AT2G43480,
AT3G13432, AT5G58400, MDAR1, RPH1, AT3G56350, AT5G44563, AT1G65990, PKDM7D, AT1G77100, AT3G49960, AT1G24145, AT3G03670, DHAR1, AT5G36907, AT1G14550, AT5G51890, PRX52, AT5G64120, AT1G44970, TPX2, PER4, PRXIIF, PA2, AT5G24070, Prx37,
AT2G18980, AT5G08760, AT4G37520, RCI3, 2-Cys Prx B, AT4G17690, TPX1, AT2G46320, MTM1, CCS, AT5G44585, PER64, DHAR2, CAT3, AT5G44567, AT2G35380, GOX1, AT2G41480, AT2G18150, AT5G44570, AT5G44565, AT4G13540, AT5G17820, FSD2, AT3G01190,
AT5G64100, CSD1, AT1G65481, MDAR4, AT4G33870, AT5G14130, APX2, AT1G60740, AT1G24110, AT4G30170, AT5G44572, SAPX, MSD1, AT1G71695, AT5G64110, AT3G28200, CAT1, DGS1, AT2G22420, AT2G38390, AT5G51465, AT1G30870, AT4G33420, AT3G32980, AT5G39580,
AT5G27765, AT3G52960, AT2G37130, AT2G24800, AT4G37530, RHS18, AT3G02705, PAP1, AT3G13437, AT5G19880, AT2G34060, APX6, TAPX, AT4G26010, AT5G06730, AT1G68850, AT5G47000, TL29, AT1G05240, CSD3, CAT2

GO term: reactive oxygen species metabolic process
The chemical reactions and pathways involving a reactive oxygen species, any molecules or ions formed by the incomplete one-electron reduction of oxygen. They contribute to the microbicidal activity of phagocytes, regulation of signal transduction and gene expression, and the oxidative damage to biopolymers.
Identifier: GO:0072593
Synonyms: reactive oxygen species metabolism; ROS metabolic process
Parent terms: is a metabolic process
Child terms with annotated genes: superoxide metabolic process (16); hydrogen peroxide metabolic process (110); reactive oxygen species biosynthetic process (34)
